Organism: Macaca mulatta
Source: Gene Ontology annotations
Aspect: biological process
Evidence codes: IBA biological aspect of ancestor; IEA electronic annotation

Genes annotated directly (1):
- FHIT (fragile histidine triad diadenosine triphosphatase): involved in, IBA; IEA

Genes annotated directly: involved in, IEA (8):
ADK, GMPR, GMPR2, GUK1, NMNAT1, PRPS1, PRPS1L1, PRPS2

Further genes annotated to more specific terms (247):
A0A1D5QMD2, A0A1D5R147, A0A5F7ZJD3, A0A5F7ZRZ3, A0A5F7ZTZ8, A0A5F8A4Z4, A0A5F8AJS7, ABCC6, ADA, ADCY1, ADCY10, ADCY2, ADCY3, ADCY4, ADCY5, ADCY6, ADCY7, ADCY8, ADCY9, ADPGK, ADSL, ADSS1, ADSS2, AFMID, AGGF1,
AK1, AK2, AK3, AK4, AK5, ALDH1L1, ALDH1L2, ALDOA, ALDOB, ALDOC, AMPD1, AMPD2, AMPD3, APRT, ARAP1, ASPDH, ATIC, ATP1B1, ATP5F1A, ATP5F1B, ATP5F1C, ATP5F1D, ATP5F1E, ATP5MC1, ATP5MC2,
ATP5MC3, ATP5ME, ATP5MG, ATP5PB, ATP5PD, ATP5PF, ATP6, ATP6V1A, ATP6V1B1, ATP6V1B2, ATP8, BPGM, CASK, COX11, CTNS, DCK, DECR2, DGUOK, DNPH1, DONSON, ENO1, ENO2, ENO3, ENO4, ENPP1,
ENPP3, ENTPD4, ENTPD7, EPHA2, F6ZYK2, F7ALL9, F7E5P0, F7GMK9, F7GWL3, F7H566, FMO2, G6PD, GAPDH, GAPDHS, GART, GCK, GDA, GIMAP7, GMPS, GNAI3, GOT1, GOT2, GPD1L, GPD2, GPI,
GUCY1A1, GUCY1A2, GUCY1B1, GUCY2C, GUCY2D, GUCY2F, H6PD, HAAO, HINT1, HK1, HK2, HK3, HKDC1, HPRT1, HSPA8, IDH1, IDH2, IDNK, IMPDH1, IMPDH2, KMO, KYNU, LOC694593, LOC696959, LOC698764,
LOC699117, LOC704249, LOC706691, LOC707476, LOC710798, LOC714548, LRRK2, MDH1, MDH1B, MDH2, ME1, MFN1, MIMS2, MPP1, MTHFD1, MYH3, MYH6, NADK, NADK2, NADSYN1, NAMPT, NAPRT, NME1, NME2, NME3,
NME4, NME5, NME6, NME7, NME9, NMNAT2, NMNAT3, NMRK2, NNMT, NNT, NOCT, NPPA, NPPB, NPPC, NPR1, NPR2, NT5C, NT5C1A, NT5C2, NT5DC4, NT5E, NT5M, NUDT12, NUDT15, NUDT18,
NUDT2, NUDT5, OAS1, OLA1, OPA1, PAICS, PAPSS1, PAPSS2, PARG, PARP1, PARP14, PARP6, PC, PDE2A, PDE2A3, PDE4A, PDE4B, PDE4C, PDE4D, PDE8A, PDE8B, PDE9A, PFAS, PFKFB2, PFKL,
PFKM, PFKP, PGAM1, PGAM2, PGD, pgi, PGK1, PGK2, PGLS, PKLR, PKM, PNP, PPAT, PRPSAP1, PRTFDC1, QPRT, RAB23, RBKS, RHOQ, RPE, RPIA, SAMHD1, SARM1, SHPK, SLC25A11,
SLC25A12, SLC25A13, SLC25A18, SLC25A22, SLC4A7, STOML2, SULT1B1, SULT1C3, SULT1C4, SULT1E1, SULT2A1, SULT2B1, TALDO1, TGFB1, TK2, TKT, TPI1, TPST1, TPST2, UCP2, VCP, XDH

GO term: purine nucleotide metabolic process
The chemical reactions and pathways involving a purine nucleotide, a compound consisting of nucleoside (a purine base linked to a deoxyribose or ribose sugar) esterified with a phosphate group at either the 3' or 5'-hydroxyl group of the sugar.
Identifier: GO:0006163
Synonyms: purine nucleotide metabolism
Parent terms: is a nucleotide metabolic process; is a purine-containing compound metabolic process
Child terms with annotated genes: purine nucleotide biosynthetic process (118); purine nucleotide catabolic process (69); NADP+ metabolic process (26); purine ribonucleotide metabolic process (190); purine deoxyribonucleotide metabolic process (14); NAD+ metabolic process (36); cyclic purine nucleotide metabolic process (34)
